Gene list: DYNLL1
Species: Homo sapiens
Database: Harmonizome dataset Hub Proteins Protein-Protein Interactions
Description: dynein, light chain, LC8-type 1. Cytoplasmic dyneins are large enzyme complexes with a molecular mass of about 1,200 kD. They contain two force-producing heads formed primarily from dynein heavy chains, and stalks linking the heads to a basal domain, which contains a varying number of accessory intermediate chains. The complex is involved in intracellular transport and motility. The protein described in this record is a light chain and exists as part of this complex but also physically interacts with and inhibits the activity of neuronal nitric oxide synthase. Binding of this protein destabilizes the neuronal nitric oxide synthase dimer, a conformation necessary for activity, and it may regulate numerous biologic processes through its effects on nitric oxide synthase activity. Alternate transcriptional splice variants have been characterized. [provided by RefSeq, Jul 2008] (NCBI Entrez Gene Database, 8655)
Link: http://www.ncbi.nlm.nih.gov/gene/8655
Set type: hub protein
Association: protein-hub protein associations from aggregated protein-protein interaction data
Measurement: association by data aggregation

Genes (174):
ACTA1, ACTB, ACTC1, ACTG1, AGGF1, ALDOA, AMBRA1, AMOT, ARB2A, ARHGAP4, ASF1B, BACH1, BCAS1, BCL2, BCL2L1, BCL2L11, BMF, CA1, CA2, CACNB1, CD5, CEP152, CHD6, CISH, CLIP2,
COPS5, COXFA4L2, CREB3L2, CS, CTTNBP2NL, DAZ1, DCAF7, DDX3X, DEFA1, DLG2, DLG3, DLG4, DLGAP1, DNAJB9, DNM2, DNM3, DNMT1, DNMT3A, DOC2A, DYNC1H1, DYNC1I1, DYNC1I2, DYNC1LI1, DYNC1LI2, DYNC2I1,
DYNC2I2, DYNLL1, DYNLL2, DYNLRB1, EEF1A1, EML3, EPB41, ERG28, FAM107B, FBXO30, FBXO38, FYN, GAPDH, GLCCI1, GLUD1, GLUL, GPHN, GRB2, GRIN2A, GRIN3A, HDAC2, HDAC6, HIP1R, HMMR, HSPA8,
IFFO2, KANK1, KANK2, KDM1A, KNSTRN, LDHA, LTF, MAP1B, MAP1LC3B, MARK3, MAST1, MAST2, MASTL, MDH1, MDH2, ME2, MOB4, MORC3, MPO, MTA1, MTCL1, MTCL2, MTPAP, MTR, MYL4,
MYO10, MYO5A, NDE1, NEK6, NEK9, NFKBIA, NOS1, NRF1, NTRK1, NTRK2, NTRK3, PABPC1, PAK1, PAN2, PARD3, PAX6, PDCD10, PFKM, PFKP, PHLDA3, PIGR, PIP, PKIA, PKIB, PKIG,
PLA2G4A, POLH, PPP2CA, PPP2CB, PPP2R1A, PRKAR2A, RAB4A, RACK1, RBL1, RCOR1, RCOR3, RGS2, RHO, SACK1D, SHANK2, SHROOM1, SHROOM3, SKP1, SLC2A4, SNCA, SNCG, SPAG5, STK25, STRIP1, STRN,
STRN3, STRN4, THAP8, TLK1, TOMM20, TP53BP1, TRAF3IP3, TRIM24, TRPS1, TUBA1A, TUBA1B, TUBA3C, TUBB, TUBB2A, TUBB2B, TXNDC17, UBE2K, VIM, ZHX1, ZMYM3, ZMYM4, ZMYND11, ZNF354A, ZNF609
